# GO0019885 antigen processing and presentation of endogenous peptide antigen via mhc class i

Organism: Homo sapiens
Source: miEAA, miRWalk GO mature

microRNAs (11):
- hsa-let-7b-5p
- hsa-miR-335-5p
- hsa-miR-324-3p
- hsa-miR-92a-3p
- hsa-miR-18a-3p
- hsa-miR-744-5p
- hsa-miR-30a-5p
- hsa-miR-7-5p
- hsa-miR-100-5p
- hsa-miR-346
- hsa-miR-26b-5p
